# negative regulation of Kit signaling pathway

Organism: Canis lupus familiaris
Source: Gene Ontology annotations
Aspect: biological process
Evidence codes: IEA electronic annotation

Any process that stops, prevents or reduces the frequency, rate or extent of Kit signaling pathway.

Genes annotated directly (1):
- SH2B3 (SH2B adaptor protein 3): involved in, IEA

Identifier: GO:1900235
Synonyms: down regulation of Kit signaling pathway; down regulation of stem cell factor receptor signaling pathway; down regulation of stem cell factor signaling pathway; down-regulation of Kit signaling pathway; down-regulation of stem cell factor receptor signaling pathway; down-regulation of stem cell factor signaling pathway
Parent terms: is a negative regulation of cytokine-mediated signaling pathway; is a regulation of Kit signaling pathway
Regulates: negatively regulates Kit signaling pathway
